TG(15:0/22:6(4Z,7Z,10Z,13Z,16Z,19Z)/22:5(7Z,10Z,13Z,16Z,19Z))
Homo sapiens, Harmonizome dataset HMDB Metabolites of Enzymes

Link: http://www.hmdb.ca/metabolites/HMDB43798
Set type: metabolite
Association: protein-metabolite associations by manual literature curation
Measurement: association by literature curation

Genes (34):
APOA1, APOA4, APOA5, APOB, APOC3, APOE, CD36, CEL, CES1, CETP, CPT1A, CPT1B, CPT2, DGAT1, DGAT2, LIPA, LIPC, LIPE, LIPF, LIPG, LPL, MGLL, MOGAT1, MOGAT2, MOGAT3,
MTTP, P4HB, PLB1, PNLIP, PNLIPRP1, PNLIPRP2, PNPLA3, PNPLA4, SLC27A1
